Papilloma, Intraductal
Homo sapiens, DisGeNET, all sources

UMLS: C0206713
Class: Neoplastic Process

Score below 0.1, mostly text-mined (8):
AKT1, CD44, PIK3CA, RPE65, UVRAG, TP63, CKAP4, RASSF1
